Organism: Xenopus laevis
Source: Xenbase phenotype annotations

Genes whose perturbation gives this phenotype (6):
- atp4a.L (ATPase H+/K+ transporting subunit alpha L homeolog): morpholino injection PMID:22832275
- atp4a.S (ATPase H+/K+ transporting subunit alpha S homeolog): morpholino injection PMID:22832275
- myod1.L (myogenic differentiation 1 L homeolog): mRNA injection PMID:16339190
- myod1.S (myogenic differentiation 1 S homeolog): mRNA injection PMID:16339190
- pax8.L (paired box 8 L homeolog): morpholino injection PMID:25446030
- pax8.S (paired box 8 S homeolog): morpholino injection PMID:25446030

Phenotype: absent pronephric tubule
Absence of pronephric tubule.
Identifier: XPO:0103235
Synonyms: missing pronephric tubule
